prostaglandin H2 endoperoxidase reductase activity
Rattus norvegicus, Gene Ontology annotations

Catalysis of the reaction: prostaglandin F2alpha + NADP+ = prostaglandin H2 + NADPH + H+.

Identifier: GO:0036130
Synonyms: PGH2 9,11-endoperoxidase; PGH2 9-,11-endoperoxide reductase
Parent terms: is a oxidoreductase activity, acting on the CH-OH group of donors, NAD or NADP as acceptor
Aspect: molecular function
Evidence codes: IEA electronic annotation; ISO sequence orthology; ISS sequence or structural similarity

Genes annotated directly (4):
- Akr1b1 (aldo-keto reductase family 1 member B1): enables, ISS; IEA; ISO
- Akr1b7 (aldo-keto reductase family 1, member B7): enables, ISS; IEA; ISO
- Akr1c3 (aldo-keto reductase family 1, member C3): enables, ISO
- Prxl2b (peroxiredoxin like 2B): enables, ISO
